Organism: Homo sapiens
Source: ChEA3 tissue library, innate immunity
Content: genes co-expressed with the factor in samples of this tissue

Co-expressed genes (300):
ZNF408, TMUB1, CDC34, SPATA2L, SCAF1, LENG1, XAB2, CRTC1, MBD3, SUGP1, ARFGAP1, ZFPM1, ATG4D, FHIP2B, SIRT6, SART1, DAPK3, TMEM259, ZNF579, MAP2K2, FAM50A, AP5Z1, PPP4C, ADRM1, BUD13,
EDC4, DNASE1L2, HRAS, NFKBIB, CTU1, ALYREF, CACTIN, EGLN2, RBM42, EPN1, OTUD5, PEDS1, PPP1R12C, TFPT, SGTA, CPTP, FZR1, CENPB, NELFB, PPP1R35, GFER, BAX, ZNF205, SLC66A2, MANBAL,
CLTB, GADD45GIP1, TMEM265, ACTR1A, TIGD5, NENF, E4F1, ELMO3, GPATCH3, UBE2J2, WASH3P, ZNF784, ZNF787, ZBTB45, WASH6P, SNRNP70, ZNF444, TBC1D25, ENKD1, CCDC124, TPGS1, UBE2M, AGAP3, MCRIP2, FAAP20,
STUB1, DNLZ, DOHH, EVA1B, GS1-393G12.13, B3GALT6, GNB2, CYBA, WASHC1, SCX, SERTAD1, C11orf68, HOMER3, PPAN, MOB2, PSMC1, AC110615.1, TRMU, NFKBIL1, ANAPC2, STK11, LYPLA2, FITM1, CCDC61, RP11-2C24.9,
SDF4, ZGLP1, STARD10, TMEM222, ZACN, SNF8, CCDC137, FO538757.1, RHBDD3, METRNL, CH507-9B2.9, TOM1, LEMD2, FBXL6, MZT2B, AC104534.3, CDAN1, CD2BP2, TMEM203, PPP2R2D, CTD-2192J16.22, TEPSIN, FIZ1, AP4M1, DVL1,
UBALD2, URGCP, RP11-710M11.1, RP4-583P15.15, RANBP3, BCL7C, SIRT7, CTDP1, BRF2, CFAP410, CCM2, ZNF282, PPP6R2, RP11-434D12.1, INO80B-WBP1, DPP7, BRMS1, UBTFL1, MRGBP, CHMP1A, ARL8A, IKBKG, EMP3, ORAI1, PHF23,
LAGE3, ADAT3, ZNF580, EMC10, ZNF865, MIER2, TUSC2, ARHGDIA, RNF126, RALA, PTDSS2, RILP, MAP7D1, ZNF598, MVD, VPS4A, PQBP1, NAA60, IRF2BP1, SH3GL1, MMP24OS, EFHD2, EDF1, GTPBP6, FBXL15,
CHMP6, CHMP4B, CAPN10, VPS18, STX4, CFL1P5, TPRA1, C6orf47, RALY, NICOL1, PES1, JOSD2, CORT, DRAP1, PRCC, ACSM1, CRYBA1, PGBD1, B4GALT7, POLR2L, CISD3, HDAC11, PDRG1, DDX54, RNF25,
JMJD4, RASA4B, AKAP8L, EML3, PABPC1P8, SDHAF2, B3GAT3, ABHD17A, CTD-2611O12.6, CTD-2510F5.6, MEPCE, PABPC1P9, OR4C9P, RP11-10F11.3, RP11-201O14.1, UBTFL5, AC002310.10, CTC-352P4.1, AC093166.2, MRPL52, CLEC11A, RING1, CTD-2350C19.5, PABPC1P13, IGHV3-20,
AURKAIP1, PABPC1P6, GAR1, FAM27D1, RP11-1217F2.22, PABPC1P12, OR1E1, ATAD3B, R3HDM4, RP11-395P16.1, CTD-3018O17.5, GLI4, AL355480.1, RP11-156G14.6, FAM218A, CST3, MCRIP1, CEACAMP3, NANOS3, SACK1G, PTOV1, AL513523.1, AL513523.2, PLIN1, ZNF777,
RP11-241F15.1, RNASEK-C17orf49, RHOT2, LGALS1, RP11-93I21.2, C8orf58, ANKDD1A, ADH1C, SLX9, SELENOO, NUDT18, KCMF1, PPIF, RP11-737O24.3, RRP1, NOP53, RPS3AP44, MRPL41, FBXW4, RP11-134F2.8, WDR46, ZNF428, BCO1, SAP30BP, TSSC4,
NFKBIE, RFNG, DSG1, RELB, SLC39A13, GPR137, RP13-1056D16.2, C1orf122, TRIP6, SUPT6H, COPRS, EEF1DP1, ARL9, OSGIN1, CFD, PRR14, RBM11, TMEM115, RP13-512J5.1, AC233755.2, DHX34, CLASRP, CLTA, TMEM81, CEMP1

Transcription factor: ZNF653 (zinc finger protein 653)
